Gene list: occlusion
Species: Homo sapiens
Database: Harmonizome dataset GeneRIF Biological Term Annotations
Set type: biological term
Association: gene-biological term associations from literature-supported statements describing functions of genes
Measurement: association by literature curation

Genes (57):
- ACE (angiotensin I converting enzyme)
- ACTA2 (actin alpha 2, smooth muscle)
- ADIPOQ (adiponectin, C1Q and collagen domain containing)
- AGT (angiotensinogen)
- ANXA1 (annexin A1)
- AQP4 (aquaporin 4)
- B4GALT2 (beta-1,4-galactosyltransferase 2)
- CD40 (CD40 molecule)
- CD40LG (CD40 ligand)
- CD68 (CD68 molecule)
- CRP (C-reactive protein)
- EPO (erythropoietin)
- F2 (coagulation factor II, thrombin)
- F3 (coagulation factor III, tissue factor)
- F5 (coagulation factor V)
- GLA (galactosidase alpha)
- GPX1 (glutathione peroxidase 1)
- GRK2 (G protein-coupled receptor kinase 2)
- HIP1 (huntingtin interacting protein 1)
- HIP1R (huntingtin interacting protein 1 related)
- HSPG2 (heparan sulfate proteoglycan 2)
- ICAM1 (intercellular adhesion molecule 1)
- IL10 (interleukin 10)
- IL5 (interleukin 5)
- IL6 (interleukin 6)
- ITGA2 (integrin subunit alpha 2)
- JAK2 (Janus kinase 2)
- KDR (kinase insert domain receptor)
- LCN1 (lipocalin 1)
- LOXL1 (lysyl oxidase like 1)
- LPA (lipoprotein(a))
- MMP2 (matrix metallopeptidase 2)
- MTHFR (methylenetetrahydrofolate reductase)
- NFAT5 (nuclear factor of activated T cells 5)
- NGB (neuroglobin)
- NTRK1 (neurotrophic receptor tyrosine kinase 1)
- OCLN (occludin)
- PAK1 (p21 (RAC1) activated kinase 1)
- PDPK1 (3-phosphoinositide dependent protein kinase 1)
- PF4 (platelet factor 4)
- PLAT (plasminogen activator, tissue type)
- PON1 (paraoxonase 1)
- PPARGC1A (PPARG coactivator 1 alpha)
- PRKACA (protein kinase cAMP-activated catalytic subunit alpha)
- PROZ (protein Z, vitamin K dependent plasma glycoprotein)
- PTEN (phosphatase and tensin homolog)
- REN (renin)
- S100B (S100 calcium binding protein B)
- SERPINE1 (serpin family E member 1)
- SOD1 (superoxide dismutase 1)
- THBD (thrombomodulin)
- TIMP2 (TIMP metallopeptidase inhibitor 2)
- TLN1 (talin 1)
- TLN2 (talin 2)
- TNC (tenascin C)
- VEGFA (vascular endothelial growth factor A)
- VKORC1 (vitamin K epoxide reductase complex subunit 1)
